Organism: Mus musculus
Source: Mouse Genome Informatics, Mammalian Phenotype annotations of single-gene genotypes

Genes whose perturbation gives this phenotype (37):
- Rag1 (recombination activating 1): Rag1<tm1Mom>/Rag1<tm1Mom> PMID:16272283
- Casz1 (castor zinc finger 1): Casz1<Gt(CJ0565)Wtsi>/Casz1<Gt(CJ0565)Wtsi> PMID:25190801
- Sox18 (SRY (sex determining region Y)-box 18): Sox18<Ra-Op>/Sox18<Ra-Op> PMID:18931657; Sox18<tm1Koop>/Sox18<tm1Koop> PMID:18931657
- Angptl4 (angiopoietin-like 4): Angptl4<Gt(OST352973)Lex>/Angptl4<Gt(OST352973)Lex> PMID:17609370; Angptl4<tm1Lex>/Angptl4<tm1Lex> PMID:17609370
- Ramp2 (receptor (calcitonin) activity modifying protein 2): Ramp2<tm1Kmca>/Ramp2<tm1Kmca> PMID:18097475
- Lztr1 (leucine-zipper-like transcriptional regulator, 1): Lztr1<em2Tumg>/Lztr1<em2Tumg> PMID:39352760; Lztr1<em2Tumg>/Lztr1<+> PMID:39352760
- Cyp51 (cytochrome P450, family 51): Cyp51<tm1.1Bfro>/Cyp51<tm1.1Bfro> PMID:21705796
- Vegfc (vascular endothelial growth factor C): Vegfc<tm1Ali>/Vegfc<tm1Ali> PMID:18519586
- Cmip (c-Maf inducing protein): Cmip<tm1a(EUCOMM)Wtsi>/Cmip<tm1a(EUCOMM)Wtsi>
- Plxna2 (plexin A2): Plxna2<tm1Hfu>/Plxna2<tm1Hfu> PMID:26319580
- Vegfa (vascular endothelial growth factor A): Vegfa<tm1.1Nagy>/Vegfa<tm1.1Nagy> PMID:10952892
- Gjb2 (gap junction protein, beta 2): Gjb2<tm3.2(Gjb1)Kwi>/Gjb2<+> PMID:21807945
- Tbx1 (T-box 1): Tbx1<tm1Bld>/Tbx1<tm1Bld> PMID:20439995
- Pdpn (podoplanin): Pdpn<tm1Mcws>/Pdpn<tm1Mcws> PMID:12853470; Pdpn<tm1Mcws>/Pdpn<+> PMID:12853470; Pdpn<tm1(cre)Mlkn>/Pdpn<tm1(cre)Mlkn> PMID:20363774
- Sh3pxd2a (SH3 and PX domains 2A): Sh3pxd2a<tm1b(EUCOMM)Wtsi>/Sh3pxd2a<tm1b(EUCOMM)Wtsi>
- Sema3f (sema domain, immunoglobulin domain (Ig), short basic domain, secreted, (semaphorin) 3F): Sema3f<tm1.2Ddg>/Sema3f<tm1.2Ddg> PMID:26319580
- Angpt2 (angiopoietin 2): Angpt2<tm1Gdy>/Angpt2<tm1Gdy> PMID:12361603
- Flt4 (FMS-like tyrosine kinase 4): Flt4<Chy>/Flt4<+> PMID:11592985; Flt4<tm2Ali>/Flt4<+> PMID:18519586
- Cdh5 (cadherin 5): Cdh5<tm3(Cdh5/Ctnna1)Dvst>/Cdh5<tm3(Cdh5/Ctnna1)Dvst> PMID:24567373
- Ighm (immunoglobulin heavy constant mu): Ighm<tm1Cgn>/Ighm<tm1Cgn> PMID:16272283
- Efnb2 (ephrin B2): Efnb2<tm6Kln>/Efnb2<tm6Kln> PMID:15687262; Efnb2<tm5.1Kln>/Efnb2<tm5.1Kln> PMID:15687262
- Prox1 (prospero homeobox 1): Prox1<tm1Gco>/Prox1<+> PMID:16170315
- Nf1 (neurofibromin 1): Nf1<tm1Fcr>/Nf1<tm1Fcr> PMID:7926784
- Vezf1 (vascular endothelial zinc finger 1): Vezf1<tm1Stmn>/Vezf1<+> PMID:15882861
- Plcg2 (phospholipase C, gamma 2): Plcg2<tm1Ichi>/Plcg2<tm1Ichi> PMID:19056831; Plcg2<al>/Plcg2<al> PMID:19056831
- Mdfic (MyoD family inhibitor domain containing): Mdfic<em1Nlh>/Mdfic<em2Nlh> PMID:35235341
- Syk (spleen tyrosine kinase): Syk<tm1Paw>/Syk<tm1Paw> PMID:20230750; Syk<tm1Tyb>/Syk<tm1Tyb> PMID:22186994
- Tie1 (tyrosine kinase with immunoglobulin-like and EGF-like domains 1): Tie1<tm1Scba>/Tie1<tm1Scba> PMID:20223757; Tie1<tm1.1Scba>/Tie1<tm1.1Scba> PMID:20223757
- Plxna1 (plexin A1): Plxna1<tm1Tmj>/Plxna1<tm1Tmj> PMID:26319580
- Gdf2 (growth differentiation factor 2): Gdf2<tm1Lex>/Gdf2<tm1Lex> PMID:23812757
- Sema3g (sema domain, immunoglobulin domain (Ig), short basic domain, secreted, (semaphorin) 3G): Sema3g<tm1(KOMP)Vlcg>/Sema3g<tm1(KOMP)Vlcg> PMID:26319580
- Ppp1r13b (protein phosphatase 1, regulatory subunit 13B): Ppp1r13b<tm1Suda>/Ppp1r13b<tm1Suda> PMID:18304521
- Nrp2 (neuropilin 2): Nrp2<tm1.2Mom>/Nrp2<tm1.2Mom> PMID:26319580
- Svep1 (sushi, von Willebrand factor type A, EGF and pentraxin domain containing 1): Svep1<tm1a(EUCOMM)Hmgu>/Svep1<tm1a(EUCOMM)Hmgu> PMID:28179432
- Clec1b (C-type lectin domain family 1, member b): Clec1b<tm1.1Ksi>/Clec1b<tm1.1Ksi> PMID:20525685; Clec1b<tm1Mlkn>/Clec1b<tm1Mlkn> PMID:20363774; Clec1b<tm1.2Arte>/Clec1b<tm1.2Arte> PMID:22186994
- Pik3ca (phosphatidylinositol-4,5-bisphosphate 3-kinase catalytic subunit alpha): Pik3ca<tm1Jdo>/Pik3ca<tm1Jdo> PMID:17540175
- Pdzk1 (PDZ domain containing 1): Pdzk1<tm2b(EUCOMM)Wtsi>/Pdzk1<tm2b(EUCOMM)Wtsi>

Further genes annotated to more specific terms (33):
Awat2 Ccbe1 Tulp4 Ptger4 Psph Lpar4 Cyp26b1 Crim1 Elk3 Smg9 Pth1r Antxr2 Dhx35 B9d2 Brd2 Polb Ube3b Heg1 Atg16l1 Rpgrip1l Setd5 Lyve1 Foxc2 Ltap1 Dstn
Morc2a Kdr Lgals8 Zbtb46 Ptpn14 Adamts3 Tent5c Tmem204

Phenotype: abnormal lymphatic vessel morphology
any structural anomaly of any component of the network of vessels that carries lymph around the body
Identifier: MP:0001879
Synonyms: abnormal lymph vessel morphology
Parent terms: is a abnormal immune system morphology
Child terms with annotated genes: abnormal afferent lymphatic vessel morphology (1); abnormal thoracic duct morphology (1); abnormal lymphangiogenesis (14); absent lymphatic vessels (5); abnormal lymphatic vessel endothelium morphology (9); abnormal lymphatic vessel smooth muscle morphology (2); enlarged lymphatic vessel (22); abnormal lymphatic vessel topology (1); absent connection between subcutaneous lymph vessels and lymph sac (12); small lymphatic vessel (1)
